Gene set: Osteoblast Function Decline in Gout
Species: Homo sapiens
Database: Enrichr library Elsevier Pathway Collection
Set type: genes taking part in a curated pathway
Resource: http://www.transgene.ru/disease-pathways/

Genes (27):
- BGLAP (bone gamma-carboxyglutamate protein)
- BMP2 (bone morphogenetic protein 2)
- BMPR1A (bone morphogenetic protein receptor type 1A)
- BMPR2 (bone morphogenetic protein receptor type 2)
- CREB1 (cAMP responsive element binding protein 1)
- GNAS (GNAS complex locus)
- IBSP (integrin binding sialoprotein)
- MAP2K3 (mitogen-activated protein kinase kinase 3)
- MAP2K6 (mitogen-activated protein kinase kinase 6)
- MAP3K7 (mitogen-activated protein kinase kinase kinase 7)
- MAPK14 (mitogen-activated protein kinase 14)
- PTH (parathyroid hormone)
- PTH1R (parathyroid hormone 1 receptor)
- RUNX2 (RUNX family transcription factor 2)
- SMAD1 (SMAD family member 1)
- SMAD2 (SMAD family member 2)
- SMAD3 (SMAD family member 3)
- SMAD4 (SMAD family member 4)
- SMAD5 (SMAD family member 5)
- SMAD9 (SMAD family member 9)
- SP7 (Sp7 transcription factor)
- TGFB2 (transforming growth factor beta 2)
- TGFBR1 (transforming growth factor beta receptor 1)
- TGFBR2 (transforming growth factor beta receptor 2)
- TNFRSF11B (TNF receptor superfamily member 11b)
- TNFSF11 (TNF superfamily member 11)
- VDR (vitamin D receptor)
